Organism: Homo sapiens
Source: miEAA, miRTarBase mature

microRNAs (55):
- hsa-let-7e-5p
- hsa-miR-101-3p
- hsa-miR-106b-5p
- hsa-miR-1184
- hsa-miR-1197
- hsa-miR-1205
- hsa-miR-1296-3p
- hsa-miR-1296-5p
- hsa-miR-15a-5p
- hsa-miR-17-3p
- hsa-miR-17-5p
- hsa-miR-197-5p
- hsa-miR-20a-5p
- hsa-miR-20b-5p
- hsa-miR-3124-3p
- hsa-miR-3132
- hsa-miR-3148
- hsa-miR-3154
- hsa-miR-3158-5p
- hsa-miR-3617-5p
- hsa-miR-3622b-5p
- hsa-miR-3689a-5p
- hsa-miR-3689b-5p
- hsa-miR-3689e
- hsa-miR-3689f
- hsa-miR-372-3p
- hsa-miR-373-3p
- hsa-miR-4434
- hsa-miR-4450
- hsa-miR-4468
- hsa-miR-4501
- hsa-miR-4516
- hsa-miR-4531
- hsa-miR-4650-3p
- hsa-miR-4700-3p
- hsa-miR-4710
- hsa-miR-484
- hsa-miR-491-5p
- hsa-miR-519d-3p
- hsa-miR-544a
- hsa-miR-5703
- hsa-miR-582-5p
- hsa-miR-6132
- hsa-miR-641
- hsa-miR-6504-3p
- hsa-miR-651-3p
- hsa-miR-6755-5p
- hsa-miR-6770-5p
- hsa-miR-6836-5p
- hsa-miR-6841-5p
- hsa-miR-6857-5p
- hsa-miR-6895-5p
- hsa-miR-7855-5p
- hsa-miR-93-5p
- hsa-miR-9500

microRNA set: TNFAIP1
